Organism: Gallus gallus
Source: miEAA, GO Annotations indirect mature

microRNAs (1):
gga-miR-221-3p

microRNA set: negative regulation of bone development (GO:1903011)
